MP_ABNORMAL_CIRCULATING_INTERLEUKIN_17_LEVEL
Mus musculus, MSigDB 2026.2.Mm, Mammalian Phenotype Ontology

anomaly in the amount in the blood of a proinflammatory cytokine produced primarily by T-cells or their precursors

Exact source: MP:0008613

Members (23):
- Adar (adenosine deaminase, RNA-specific)
- Clec4a2 (C-type lectin domain family 4, member a2)
- Clec4d (C-type lectin domain family 4, member d)
- Clec4e (C-type lectin domain family 4, member e)
- Clec7a (C-type lectin domain family 7, member a)
- Dusp22 (dual specificity phosphatase 22)
- Il10 (interleukin 10)
- Il10ra (interleukin 10 receptor, alpha)
- Il2 (interleukin 2)
- Il22 (interleukin 22)
- Il23a (interleukin 23, alpha subunit p19)
- Il23r (interleukin 23 receptor)
- Lyn (Lyn proto-oncogene, Src family tyrosine kinase)
- Nckap1l (NCK associated protein 1 like)
- Nfil3 (nuclear factor, interleukin 3, regulated)
- Nfkbia (nuclear factor of kappa light polypeptide gene enhancer in B cells inhibitor, alpha)
- Plcd1 (phospholipase C, delta 1)
- Ptpn6 (protein tyrosine phosphatase, non-receptor type 6)
- Slc33a1 (solute carrier family 33 (acetyl-CoA transporter), member 1)
- Snrnp40 (small nuclear ribonucleoprotein 40 (U5))
- Sting1 (stimulator of interferon response cGAMP interactor 1)
- Tnfaip8 (tumor necrosis factor, alpha-induced protein 8)
- Zranb1 (zinc finger, RAN-binding domain containing 1)
